PMC3152520-1479-5876-9-119-S2.XLS-Sheet1-MAPK15 MAPK15
Homo sapiens, Enrichr library Rummagene kinases

Study: PMC3152520
Set type: gene sets mined from supplementary tables of open-access papers
Resource: https://rummagene.com/

Genes (64):
MINK1 MASTL CDK18 NTRK1 NLK NTRK3 PAK1 MOS NEK11 NTRK2 MARK4 PIK3C2G MYLK2 CDK17 PDPK1 MSH6 OTUD6B NOTCH1 NEK10 PBK NPM1 MARK1 NRAS NMBR MLKL
PAK3 MAPK8 MELK PAK2 MAPK7 LPAR6 NF2 PDGFRB MERTK PDK1 PDK2 PIK3C2B NF1 NUAK2 PAK4 PAK5 PDPK2P MPL STK26 MAPK9 MSH2 PIK3C3 NEK8 CDK16 PIK3C2A
NUAK1 MST1R PAK6 MAPK3 MLH1 MET MARK2 PDGFRA MEN1 NBN BUB1B-PAK6 PHOX2B PIK3CA PIK3CB
